# mitochondrial [4Fe-4S] assembly complex

Organism: Bos taurus
Source: Gene Ontology annotations
Aspect: cellular component
Evidence codes: IEA electronic annotation

A protein complex capable of condensing two 2Fe-2S clusters into one 4Fe-4S center in mitochondria. In S. cerevisiae, it consists of Isa1 and Isa2. In humans it consists of ISCA1 and ISCA2. Additional proteins may be present.

Genes annotated directly (2):
- ISCA2 (iron-sulfur cluster assembly 2): part of, IEA
- ISCA1 (iron-sulfur cluster assembly 1): part of, IEA

Identifier: GO:0120510
Synonyms: ISA complex
Parent terms: is a mitochondrial protein-containing complex; is a iron-sulfur cluster assembly complex
